Organism: Homo sapiens
Source: miEAA, miRWalk GO mature

microRNAs (39):
hsa-let-7b-5p, hsa-let-7d-5p, hsa-let-7f-5p, hsa-miR-101-3p, hsa-miR-103a-3p, hsa-miR-106b-5p, hsa-miR-1224-5p, hsa-miR-1226-3p, hsa-miR-124-3p, hsa-miR-128-3p, hsa-miR-149-5p, hsa-miR-155-5p, hsa-miR-17-5p, hsa-miR-182-5p, hsa-miR-186-5p, hsa-miR-18a-5p, hsa-miR-191-5p, hsa-miR-192-5p, hsa-miR-193b-3p, hsa-miR-196a-5p, hsa-miR-215-5p, hsa-miR-221-3p, hsa-miR-26a-5p, hsa-miR-29c-3p, hsa-miR-30a-5p,
hsa-miR-30c-5p, hsa-miR-32-5p, hsa-miR-320a-3p, hsa-miR-324-3p, hsa-miR-331-3p, hsa-miR-335-5p, hsa-miR-375-3p, hsa-miR-455-3p, hsa-miR-615-3p, hsa-miR-744-5p, hsa-miR-877-3p, hsa-miR-93-3p, hsa-miR-93-5p, hsa-miR-98-5p

microRNA set: GO0008093 cytoskeletal adaptor activity
